Guanosine 5'-diphosphate
Homo sapiens, DSigDB

Evidence: Therapeutic Target Database

Inhibitor (4):
- TGM2 (transglutaminase 2)
- EEF2 (eukaryotic translation elongation factor 2)
- RAB9A (RAB9A, member RAS oncogene family)
- EEF1A1 (eukaryotic translation elongation factor 1 alpha 1)
